camera-type eye photoreceptor cell differentiation
Rattus norvegicus, Gene Ontology annotations

The process in which a relatively unspecialized cell acquires the specialized features of a photoreceptor cell in a camera-type eye.

Identifier: GO:0060219
Parent terms: is a eye photoreceptor cell differentiation; part of neural retina development; part of retina morphogenesis in camera-type eye
Child terms with annotated genes: retinal cone cell differentiation (19); camera-type eye photoreceptor cell fate commitment (2); retinal rod cell differentiation (22)
Aspect: biological process
Evidence codes: IBA biological aspect of ancestor; IEA electronic annotation; ISO sequence orthology; ISS sequence or structural similarity

Genes annotated directly (6):
- Prom1 (prominin 1): involved in, IBA; IEA; ISO
- Slc4a7 (solute carrier family 4 member 7): acts upstream of or within, ISO
- Dscam (DS cell adhesion molecule): involved in, ISS
- Sdk2 (sidekick cell adhesion molecule 2): involved in, IEA; ISO
- Rom1 (retinal outer segment membrane protein 1): acts upstream of or within, ISO
- Ttc8 (tetratricopeptide repeat domain 8): acts upstream of or within, ISO

Further genes annotated to more specific terms (36):
- Ahi1 (Abelson helper integration site 1)
- Alms1 (ALMS1, centrosome and basal body associated protein)
- Bbs10 (Bardet-Biedl syndrome 10)
- Bbs4 (Bardet-Biedl syndrome 4)
- Bhlhe23 (basic helix-loop-helix family, member e23)
- Cabp4 (calcium binding protein 4)
- Casz1 (castor zinc finger 1)
- Ccdc66 (coiled-coil domain containing 66)
- Cfh (complement factor H)
- Cnga3 (cyclic nucleotide gated channel subunit alpha 3)
- Crb2 (crumbs cell polarity complex component 2)
- Dio3 (iodothyronine deiodinase 3)
- Gnat1 (G protein subunit alpha transducin 1)
- Gnat2 (G protein subunit alpha transducin 2)
- Hcn1 (hyperpolarization-activated cyclic nucleotide-gated potassium channel 1)
- Ihh (Indian hedgehog signaling molecule)
- Mir124-1 (microRNA 124-1)
- Mir124-2 (microRNA 124-2)
- Mir124-3 (microRNA 124-3)
- Mir182 (microRNA 182)
- Mir183 (microRNA 183)
- Mir96 (microRNA 96)
- Naglu (N-acetyl-alpha-glucosaminidase)
- Ndp (norrin cystine knot growth factor NDP)
- Nrl (neural retina leucine zipper)
- Ntrk2 (neurotrophic receptor tyrosine kinase 2)
- Pde6c (phosphodiesterase 6C)
- Ptn (pleiotrophin)
- Rorb (RAR-related orphan receptor B)
- Rp1 (RP1, axonemal microtubule associated)
- Samd11 (sterile alpha motif domain containing 11)
- Samd7 (sterile alpha motif domain containing 7)
- Sox8 (SRY-box transcription factor 8)
- Sox9 (SRY-box transcription factor 9)
- Thy1 (Thy-1 cell surface antigen)
- Trpm1 (transient receptor potential cation channel, subfamily M, member 1)
